# BRF2 (BRF2 general transcription factor IIIB subunit)

Organism: Homo sapiens
Source: ChEA3 tissue library, skin
Content: genes co-expressed with the factor in samples of this tissue

Co-expressed genes (300):
NDUFS6 MRPL49 PTPMT1 NDUFA13 NDUFB2 MRPL52 MRPS12 IDH3G CIAO2B MICOS13 POLR2I CNPY2 MAP4K2 MRPL54 C19orf53 SERF2 ATP5F1E UQCRQ NDUFS8 CHCHD1 TRMT112 COA3 SLIRP UQCR11 TACO1
UBL5 SEM1 POLR2L TMEM258 TRAPPC2L NDUFB9 TMEM219 DNAJC30 AK1 MEA1 NKIRAS2 CINP NTMT1 UQCR10 COX8A RP11-67P15.1 PRAP1 RPL36AL MRPL2 WDR83OS NENF CUTA NDUFA2 HACD1 POLR1H
ORMDL2 TMA7 GNB3 RP13-608F4.5 RRP9 RP11-762H8.2 UQCC2 TRAPPC4 SSR4 ATOX1 DCTPP1 MRPL33 NDUFA1 SERTAD3 SAT2 ATP5ME POLR2G NDUFAB1 LDLRAD2 PHB1 NDUFA7 NDUFA3 TBCB RP1-69E11.3 COX14
IFI27L1 ACY1 BANF1 RFXANK NUDT16L1 AP2S1 NDUFB10 BOLA2B BLOC1S4 RBM17P4 NDUFB7 DYNLRB1 DHRSX NDUFB11 S100A13 TIMM8B RPL3P4 BOLA3 AP003419.11 ZNF764 BOLA2 ELOB SF3B5 PHKG2 ARPC5L
SMIM19 ATP5MC1 RAP1BP2 CYB561D2 MIEN1 COX6A1 PSMD8 RPS19BP1 ALKBH3 FDX2 SNRPC COX5B APRT CETN2 RP11-727A23.8 MRPL51 ROMO1 LAMTOR2 PSMD4 RPL36 SS18L2 TMEM208 RPS28 MRPL53 ZNF579
RP11-730B22.1 MRPL20 LAMTOR1 PSMD13 SMPD1 OTUB1 MRPL27 SPRN ITPA MESD XTBD1 COX4I1 SYF2P1 HSD17B10 SNRPF STX8 MYDGF TIMM10 SELENOS SNRPG MRPS17 MYL6 CIDECP1 NEFHP1 PIRT
RPS19 EIF1 MYL6B SNU13 COX17 TXNDC17 AURKAIP1 DALRD3 JMJD8 COMMD7 SMIM26 COA4 NDUFS5 IMMP1L NEDD8 NDUFA11 GCAT PSMB6 KRTCAP2 SNRPD2 PHPT1 SNX11 BLOC1S1 ATP5MC2 AC133965.1
GTPBP3 TXNL4A CCDC107 LENG1 KRT18P64 STOML2 NAT14 MRPS33 ATP5MK NSUN5P2 RANGRF EDF1 MSRB2 ELP6 CMTM7 TMEM256 TIMM17B COPRS RNASEH2C UBA52 ZDHHC4 POP5 NDUFAF3 INA RBMX2
GNG5 FUNDC2 P4HA2 ALKBH4 TOMM5 FRG1CP EIF3K SNRNP25 RRP36 NBDY POLD4 VPS4A CSNK2B POLR2F BUD23 MRPL24 RP11-345J4.5 MPI RTL8A MMAB NOP10 TOMM7 NEK3 AAMDC PFDN1
MRPS21 NEFH SDHDP2 VKORC1 NOL3 CENPBD1P DDT ATP5PF PSENEN PPP1R7 EMC3 GSTZ1 SAP18 TMEM115 ATP5MJ MRPL22 POLR2J MNAT1 ERP29 USE1 P3H3 LGALS4 RABAC1 VPS25 TRAPPC1
BUD31 NDUFS3 NME1 COMMD6 EIF4E2 PRDX5 URM1 NDUFB4 EIF4EBP1 EOLA2 AC027612.6 RPS26 RP11-480I12.2 COPZ1 COX5A DCTN3 GPANK1 NANS ABHD11 ATP6V0B TIGD5 HINT1 SELENOW ECI1 KGD4
VPS28 EIF6 SLC25A35 C1orf122 POLE4 S100A6 WDR45 NUDT14 ZNF580 SUPT4H1 GBA1 RP11-447H19.4 NAA10 RP11-435I10.4 UXT COX7A1 ARPC3 PAM16 SEC61B AC236040.1 PSMB1 MRPL17 RNF114 COMMD1 SMIM29
